nuclear lamina
Xenopus tropicalis, Gene Ontology annotations

The fibrous, electron-dense layer lying on the nucleoplasmic side of the inner membrane of a cell nucleus, composed of lamin filaments. The polypeptides of the lamina are thought to be concerned in the dissolution of the nuclear envelope and its re-formation during mitosis. The lamina is composed of lamin A and lamin C filaments cross-linked into an orthogonal lattice, which is attached via lamin B to the inner nuclear membrane through interactions with a lamin B receptor, an IFAP, in the membrane.

Identifier: GO:0005652
Parent terms: is a cellular anatomical structure; part of nuclear envelope; part of nuclear periphery
Child terms with annotated genes: lamin filament (1)
Aspect: cellular component
Evidence codes: IBA biological aspect of ancestor; IEA electronic annotation

Genes annotated directly: located in, IEA | is active in, IBA (4):
lmna lmnb1 lmnb2 lmnb3

Further genes annotated to more specific terms (1):
narf
